# antigen processing and presentation, endogenous lipid antigen via MHC class Ib (GO:0048006)

Organism: Mus musculus
Source: miEAA, GO Annotations indirect mature

microRNAs (7):
mmu-miR-466d-5p, mmu-miR-377-3p, mmu-miR-542-3p, mmu-miR-466l-5p, mmu-miR-3100-3p, mmu-miR-466k, mmu-miR-466i-5p
